Organism: Gallus gallus
Source: Gene Ontology annotations
Aspect: molecular function
Evidence codes: IEA electronic annotation

Genes annotated directly (1):
- FHIT (fragile histidine triad diadenosine triphosphatase): enables, IEA

GO term: adenylylsulfate-ammonia adenylyltransferase activity
Catalysis of the reaction: 5'-adenylyl sulfate + NH4 = adenosine 5'-phosphoramidate + 2 H+ + sulfate.
Identifier: GO:0047352
Synonyms: adenylylsulphate-ammonia adenylyltransferase activity
Parent terms: is a adenylyltransferase activity
